Organism: Homo sapiens
Source: miEAA, miRTarBase mature

microRNAs (84):
hsa-miR-1273h-5p, hsa-miR-1306-5p, hsa-miR-149-3p, hsa-miR-149-5p, hsa-miR-188-5p, hsa-miR-1910-3p, hsa-miR-200c-5p, hsa-miR-2467-3p, hsa-miR-302a-5p, hsa-miR-30b-3p, hsa-miR-30c-1-3p, hsa-miR-30c-2-3p, hsa-miR-3120-5p, hsa-miR-3121-3p, hsa-miR-3124-3p, hsa-miR-3160-3p, hsa-miR-3163, hsa-miR-331-3p, hsa-miR-3664-5p, hsa-miR-3689a-3p, hsa-miR-3689b-3p, hsa-miR-3689c, hsa-miR-3692-3p, hsa-miR-3714, hsa-miR-371b-5p,
hsa-miR-373-5p, hsa-miR-377-5p, hsa-miR-3929, hsa-miR-412-3p, hsa-miR-4257, hsa-miR-4329, hsa-miR-4432, hsa-miR-4478, hsa-miR-4486, hsa-miR-4487, hsa-miR-4522, hsa-miR-4524a-3p, hsa-miR-4524b-3p, hsa-miR-455-3p, hsa-miR-4649-5p, hsa-miR-4704-5p, hsa-miR-4728-5p, hsa-miR-4768-3p, hsa-miR-4780, hsa-miR-484, hsa-miR-485-5p, hsa-miR-508-5p, hsa-miR-550a-3p, hsa-miR-558, hsa-miR-5692a,
hsa-miR-589-3p, hsa-miR-605-3p, hsa-miR-6086, hsa-miR-6125, hsa-miR-616-5p, hsa-miR-623, hsa-miR-6499-3p, hsa-miR-6511a-5p, hsa-miR-6512-3p, hsa-miR-6515-3p, hsa-miR-6516-5p, hsa-miR-661, hsa-miR-6720-5p, hsa-miR-6729-5p, hsa-miR-6754-3p, hsa-miR-6779-5p, hsa-miR-6780a-5p, hsa-miR-6780b-3p, hsa-miR-6785-5p, hsa-miR-6788-5p, hsa-miR-6799-5p, hsa-miR-6822-3p, hsa-miR-6837-3p, hsa-miR-6849-3p, hsa-miR-6866-3p,
hsa-miR-6883-5p, hsa-miR-6884-5p, hsa-miR-6888-3p, hsa-miR-7106-5p, hsa-miR-760, hsa-miR-766-3p, hsa-miR-8057, hsa-miR-887-5p, hsa-miR-939-3p

microRNA set: POLR3K
